Organism: Mus musculus
Source: Rat Genome Database disease ontology annotations
Evidence codes: IEP expression pattern

Genes annotated directly (1):
- Mmp1a (matrix metallopeptidase 1a (interstitial collagenase)): IEP PMID:11014984

Further genes annotated to more specific terms (2):
Lamb2, Ppp2r5d

Disease: Congenital Nephrotic Syndrome with or without Ocular Abnormalities
Identifier: DOID:9001617
Parent terms: is a familial nephrotic syndrome; is a Eye Abnormalities
Child terms with annotated genes: nephrotic syndrome type 5 (2)
